Compound: Capric acid
Species: Homo sapiens
Database: Probes & Drugs

Targets (6):
- GPR84 (G protein-coupled receptor 84): agonist; biochemical pActivity 5.2; cellular pActivity 5.06
- HDAC11 (histone deacetylase 11): biochemical pActivity 4.02
- PPARA (peroxisome proliferator activated receptor alpha): biochemical pActivity 4.52; cellular pActivity 4.51
- PPARD (peroxisome proliferator activated receptor delta): biochemical pActivity 4.52
- PPARG (peroxisome proliferator activated receptor gamma): biochemical pActivity 4.59; cellular pActivity 4.7
- TSHR (thyroid stimulating hormone receptor): biochemical pActivity 4.5
